Organism: Homo sapiens
Source: HGNC gene groups

Members (11):
AGPAT3, AGPAT5, AGPAT2, GPAT3, LPCAT2, GPAT4, LCLAT1, AGPAT4, LPCAT1, LPCAT4, AGPAT1

Gene group: 1-acylglycerol-3-phosphate O-acyltransferases (AGPAT)
Identifier: HGNC group 46
